# NKX1-1 (NK1 homeobox 1)

Organism: Homo sapiens
Source: ChEA3 tissue library, other lower GI
Content: genes co-expressed with the factor in samples of this tissue

Co-expressed genes (300):
CLUHP11, HAUS8P1, HSPD1P15, OR4V1P, RP11-232A1.2, RP11-419M24.2, RP11-983G14.5, RP13-359K18.1, RP3-437C15.2, RP11-182E14.1, GNPATP, OR6C75, IGLJCOR18, RP11-316M21.9, ABC12-47043100G14.2, ABC8-43014700C16.1, ABC9-43961700F1.1, ABHD17AP7, AC004074.4, AC004866.1, AC004911.2, AC005042.1, AC005176.3, AC005626.3, AC006070.12,
AC006133.3, AC006335.10, AC006335.6, AC006366.3, AC006499.9, AC006548.26, AC006989.2, AC007274.2, AC007274.5, AC007322.1, AC007322.3, AC007322.5, AC007322.7, AC007742.3, AC007967.3, AC008173.1, AC008622.1, AC008641.1, AC008746.9, AC008984.5, AC009121.1, AC009161.1, LINC03052, AC009237.4, AC009237.6,
AC009480.4, AC009491.1, AC009892.2, AC009945.4, AC009947.2, AC009947.5, AC009969.1, AC010086.5, AC010141.4, AC010141.6, AC010141.8, AC010154.2, AC010468.3, AC010518.2, AC010518.3, AC011233.2, AC011380.1, AC012078.2, AC012363.1, AC013403.13, AC013442.1, AC015818.6, AC016734.1, AC017019.1, AC017080.1,
AC018880.2, AC018892.8, AC018902.1, AC022210.1, AC023274.4, AC026449.1, AC027124.3, AC037482.2, AC053503.2, AC055866.1, AC063956.1, AC063956.2, AC069157.1, AC069499.1, AC073130.2, AC073143.1, AC073987.2, AC074033.1, AC078974.2, AC079150.2, AC079907.1, AC083939.1, AC087499.8, AC087651.2, AC090955.5,
AC091304.1, AC092578.1, AC097463.2, AC097499.2, AC098784.1, AC103563.3, AC103563.6, AC104581.1, AC105009.1, AC105443.2, AC106883.1, AC107399.1, AC109638.1, AC112719.1, AC114755.2, AC114814.2, AC126407.1, AC127391.3, AC133104.2, AC136352.1, AC137675.1, AC139712.1, AC140725.8, ACTR3BP6, AE000659.41,
AF196972.10, AF228730.5, AF254982.2, AF277315.19, AGPAT5P1, AKR1B1P4, AL031601.4, AL049872.1, AL050303.12, AL133475.1, AL135842.1, AL138751.1, AL158839.1, AL162151.3, AL162426.1, AL356135.1, AP000350.8, AP000351.4, AP000457.2, AP001342.1, AP001888.1, AP006288.1, ARF4P3, ARL2BPP10, ART2BP,
ATG4AP1, ATP6V0E1P4, B3GNTL1P2, B4GALNT2P1, BOD1P2, BPY2DP, BRK1P2, BTG4P1, BX682235.1, C2orf69P4, CA5AP1, CCDC166, CCDC34P1, CDRT15P2, CDY12P, CDY13P, CDY14P, CDY15P, CDY17P, CDY18P, CDY19P, CDY1B, CDY20P, CDY23P, CDY2B,
CDY3P, CDY5P, CDY6P, CDY8P, CDY9P, CFTRP1, CFTRP2, CH17-132F21.4, CH17-184J24.2, CH17-184J24.3, CH17-184J24.4, CH17-184J24.5, CH17-212P11.6, CH17-219N22.1, CH17-220P3.1, CH17-220P3.2, CH17-220P3.3, CH17-223I5.10, CH17-223I5.7, CH507-154B10.3, CHEK2P3, CLUHP1, COL11A2P1, COX17P1, COX6CP5,
COX6CP8, CR759815.1, CR847794.1, CRIP1P2, CRPP1, CRYGGP, CST9LP2, CSTP1, CT45A2, CT45A8, CT45A9, CT476828.1, CT476828.10, CT476828.12, CT476828.13, CT476828.14, CT476828.15, CT476828.16, CT476828.17, CT476828.18, CT476828.19, CT476828.2, CT476828.23, CT476828.24, CT476828.25,
CT476828.3, CT476828.4, CT476828.6, CT476828.7, CT476828.8, CT476828.9, CT47A1, CT47A10, CT47A2, CT47A3, CT47A4, CT47A5, CT47A8, CT47A9, CTB-60B18.17, CTBP2P1, CTC-233O10.1, CTC-281M20.3, CTC-369M3.1, CTC-457E21.7, CTC-550B14.10, CTD-2008P7.7, CTD-2011G17.1, CTD-2020P22.1, CTD-2031P19.4,
CTD-2054H24.1, CTD-2057D4.2, CTD-2144E22.11, CTD-2151L9.2, CTD-2194M22.1, CTD-2200P10.3, CTD-2230M5.1, CTD-2267G17.2, CTD-2269E23.4, CTD-2272G21.1, CTD-2272G21.3, CTD-2331H12.9, CTD-2335L22.6, CTD-2336O2.4, CTD-2345H1.1, CTD-2358C21.2, CTD-2526A2.6, CTD-2526L21.2, CTD-2533K21.2, CTD-2564P9.3, CTD-2579N5.4, CTD-3073N11.5, CTD-3093M3.1, CTD-3107M8.1, CTD-3216D2.4,
CU104787.1, CXorf51B, CYCSP12, CYCSP30, CYCSP46, CYCTP, CYP3A54P, DASS-23B5.2, DASS-397D15.4, DASS-397D15.5, DAZ3, DEFA7P, DEFB106B, DEFB108A, DEFB108C, DEFB108D, DEFB110, DEFB116, DEFB117, DEFB130A, DEFT1P2, DLGAP5P1, DNAJC19P2, DNAJC19P3, DNM1P48
